# sensory perception of taste

Organism: Drosophila melanogaster
Source: Gene Ontology annotations
Aspect: biological process
Evidence codes: IDA direct assay; IEA electronic annotation; IEP expression pattern; IMP mutant phenotype; ISS sequence or structural similarity; NAS non-traceable author statement

The series of events required for an organism to receive a gustatory stimulus, convert it to a molecular signal, and recognize and characterize the signal. Gustation involves the direct detection of chemical composition, usually through contact with chemoreceptor cells. This is a neurological process.

Genes annotated directly (50):
- Gr63a (Gustatory receptor 63a): involved in, NAS PMID:11516643; IEA
- Gr43a (Gustatory receptor 43a): involved in, NAS PMID:10710312; NAS PMID:11516643; IEA
- Gr36b (Gustatory receptor 36b): involved in, NAS PMID:11516643; IEA
- Ir11a (Ionotropic receptor 11a): involved in, IEP PMID:20808886
- Gr77a (Gustatory receptor 77a): involved in, NAS PMID:10710312; NAS PMID:11516643; IEA
- Gr8a (Gustatory receptor 8a): involved in, NAS PMID:11516643; IEA
- Desi (Desiccate): involved in, IMP PMID:26610608
- Gr64a (Gustatory receptor 64a): involved in, NAS PMID:11516643
- Gr10a (Gustatory receptor 10a): involved in, NAS PMID:11516643; IEA
- Gr39a (Gustatory receptor 39a): involved in, NAS PMID:10710312; NAS PMID:11516643; IEA
- Ir7a (Ionotropic receptor 7a): involved in, IEP PMID:20808886
- Gr28b (Gustatory receptor 28b): involved in, NAS PMID:11516643; IEA; ISS PMID:10710312
- Gr64c (Gustatory receptor 64c): involved in, NAS PMID:11516643
- Sh (Shaker): involved in, NAS PMID:11715043
- Gr22f (Gustatory receptor 22f): involved in, NAS PMID:11516643; IEA; ISS PMID:10710312
- Gr64f (Gustatory receptor 64f): involved in, NAS PMID:11516643
- Gr22a (Gustatory receptor 22a): involved in, NAS PMID:11516643; IEA
- Gr21a (Gustatory receptor 21a): involved in, NAS PMID:10710312; NAS PMID:11516643; IEA
- Gr36a (Gustatory receptor 36a): involved in, NAS PMID:11516643; IEA; ISS PMID:10710312
- Obp19b (Odorant-binding protein 19b): involved in, IMP PMID:31799428
- Gr47b (Gustatory receptor 47b): involved in, ISS PMID:10710312
- Gr5a (Gustatory receptor 5a): involved in, IDA PMID:16540404
- Gr33a (Gustatory receptor 33a): involved in, NAS PMID:11516643; IMP PMID:19765987; IEA
- Itpr (Inositol 1,4,5,-trisphosphate receptor): involved in, IDA PMID:16540404
- Gr22c (Gustatory receptor 22c): involved in, NAS PMID:11516643; IEA; ISS PMID:10710312
- Gr57a (Gustatory receptor 57a): involved in, NAS PMID:10710312; NAS PMID:11516643; IEA
- Gr22e (Gustatory receptor 22e): involved in, NAS PMID:11516643; IEA
- Gr85a (Gustatory receptor 85a): involved in, NAS PMID:11516643; IEA
- pros (prospero): involved in, IMP PMID:10777805
- Gr92a (Gustatory receptor 92a): involved in, NAS PMID:11516643; IEA
- Gr47a (Gustatory receptor 47a): involved in, IEA; ISS PMID:10710312
- Gr64b (Gustatory receptor 64b): involved in, NAS PMID:11516643
- Gr61a (Gustatory receptor 61a): involved in, NAS PMID:11516643
- Ir100a (Ionotropic receptor 100a): involved in, IEP PMID:20808886
- Gr93c (Gustatory receptor 93c): involved in, NAS PMID:10710312; NAS PMID:11516643; IEA
- Gr28a (Gustatory receptor 28a): involved in, NAS PMID:11516643; IEA
- Gr59c (Gustatory receptor 59c): involved in, NAS PMID:10710312; NAS PMID:11516643; IEA; ISS PMID:10710312
- Gr58c (Gustatory receptor 58c): involved in, NAS PMID:10710312; NAS PMID:11516643; IEA
- Gr36c (Gustatory receptor 36c): involved in, NAS PMID:11516643; IEA
- Gr93b (Gustatory receptor 93b): involved in, NAS PMID:10710312; NAS PMID:11516643; IEA
- Gr32a (Gustatory receptor 32a): involved in, NAS PMID:10710312; NAS PMID:11516643; IEA
- Gr93a (Gustatory receptor 93a): involved in, NAS PMID:10710312; NAS PMID:11516643; IEA
- Gr59d (Gustatory receptor 59d): involved in, NAS PMID:10710312; NAS PMID:11516643; IEA; ISS PMID:10710312
- Gr2a (Gustatory receptor 2a): involved in, NAS PMID:10710312; IEA; ISS PMID:10710312
- Gr39b (Gustatory receptor 39b): involved in, NAS PMID:10710312; NAS PMID:11516643; IEA; ISS PMID:10710312
- Gr66a (Gustatory receptor 66a): involved in, NAS PMID:11516643; IEA
- Gr58a (Gustatory receptor 58a): involved in, NAS PMID:10710312; NAS PMID:11516643; IEA
- Gr93d (Gustatory receptor 93d): involved in, IEA; ISS PMID:10710312
- Gr68a (Gustatory receptor 68a): involved in, NAS PMID:11516643; IEA; ISS PMID:10710312
- Gr23a (Gustatory receptor 23a): involved in, NAS PMID:10710312; NAS PMID:11516643; IEA

Genes annotated directly: involved in, IEA (18):
- Ggamma30A (G protein gamma subunit 30A)
- Gr10b (Gustatory receptor 10b)
- Gr22b (Gustatory receptor 22b)
- Gr22d (Gustatory receptor 22d)
- Gr58b (Gustatory receptor 58b)
- Gr59a (Gustatory receptor 59a)
- Gr59b (Gustatory receptor 59b)
- Gr59e (Gustatory receptor 59e)
- Gr59f (Gustatory receptor 59f)
- Gr89a (Gustatory receptor 89a)
- Gr94a (Gustatory receptor 94a)
- Gr97a (Gustatory receptor 97a)
- Gr98a (Gustatory receptor 98a)
- Gr98b (Gustatory receptor 98b)
- Gr98c (Gustatory receptor 98c)
- Gr98d (Gustatory receptor 98d)
- Gr9a (Gustatory receptor 9a)
- Grl65a (Gustatory receptor-like 65a)

Further genes annotated to more specific terms (16):
- OtopLa (Otopetrin-like a)
- Ir56d (Ionotropic receptor 56d)
- Galphao (G protein alpha subunit o)
- Gr64e (Gustatory receptor 64e)
- alka (alkaliphile)
- Gr64d (Gustatory receptor 64d)
- Ir76b (Ionotropic receptor 76b)
- Galphas (G protein alpha subunit s)
- ppk19 (pickpocket 19)
- dpr1 (defective proboscis extension response 1)
- Mvl (Malvolio)
- Ac78C (Adenylyl cyclase 78C)
- TrpA1 (Transient receptor potential cation channel A1)
- Tmc (Transmembrane channel-like)
- norpA (no receptor potential A)
- ppk11 (pickpocket 11)

Identifier: GO:0050909
Synonyms: gustation; sense of taste; taste; taste perception
Parent terms: is a sensory perception of chemical stimulus
Child terms with annotated genes: detection of chemical stimulus involved in sensory perception of taste (62); sensory perception of bitter taste (8); sensory perception of salty taste (3); sensory perception of sour taste (1); sensory perception of sweet taste (15)
